# dihydroorotase activity

Organism: Gallus gallus
Source: Gene Ontology annotations
Aspect: molecular function
Evidence codes: IBA biological aspect of ancestor; IEA electronic annotation

Catalysis of the reaction: (S)-dihydroorotate + H2O = N-carbamoyl-L-aspartate + H+.

Genes annotated directly (1):
- CAD (carbamoyl-phosphate synthetase 2, aspartate transcarbamylase, and dihydroorotase): enables, IEA; IBA

Identifier: GO:0004151
Parent terms: is a hydrolase activity, acting on carbon-nitrogen (but not peptide) bonds, in cyclic amides
